# primary autosomal recessive microcephaly 6

Organism: Xenopus laevis
Source: Alliance of Genome Resources disease annotations
Evidence codes: IEA electronic annotation

A primary autosomal recessive microcephaly that has material basis in homozygous or compound heterozygous mutation in the CENPJ gene on chromosome 13q12.

Associated genes (2):
- cpap.L (centrosome assembly and centriole elongation protein L homeolog): implicated via orthology, IEA based on CPAP (Hsa)
- cpapp.S: implicated via orthology, IEA based on CPAP (Hsa)

Identifier: DOID:0070290
Synonyms: MCPH6
Parent terms: is a autosomal recessive primary microcephaly
